16410819-Table1
Homo sapiens, Harmonizome dataset GeneSigDB Published Gene Signatures

Study: PMID:16410819
Link: http://genesigdb.org/genesigdb/signaturedetail.jsp?signatureId=16410819-Table1
Set type: PubMedID
Association: gene-PubMedID associations by PubMedID of publication reporting gene signature
Measurement: association by data aggregation

Genes (15):
BAX, BCL10, BNIP3L, CASP3, CASP4, CD38, EGLN3, FEM1B, FXR1, GADD45B, INHBA, PAWR, PDCD6IP, SMNDC1, TIA1
